Organism: Homo sapiens
Source: DGIdb

Targets (9):
- SERPINE1 (serpin family E member 1): NCI
- VDR (vitamin D receptor): PharmGKB
- ESR2 (estrogen receptor 2): agonist; ChEMBL, TTD
- GNRH1 (gonadotropin releasing hormone 1): NCI
- ESR1 (estrogen receptor 1): agonist; ChEMBL, PharmGKB, TEND, TdgClinicalTrial
- PTH (parathyroid hormone): NCI
- SULT1A1 (sulfotransferase family 1A member 1): PharmGKB
- NOS2 (nitric oxide synthase 2): NCI
- ABCC1 (ATP binding cassette subfamily C member 1 (ABCC1 blood group)): PharmGKB

Compound: ESTROGENS, CONJUGATED (USP)
